Signaling by moderate kinase activity BRAF mutants
Homo sapiens, miEAA, miRPathDB Reactome mature

microRNAs (23):
hsa-let-7a-5p hsa-miR-1243 hsa-miR-1268a hsa-miR-1268b hsa-miR-139-5p hsa-miR-140-5p hsa-miR-143-3p hsa-miR-181a-5p hsa-miR-203a-5p hsa-miR-224-5p hsa-miR-3115 hsa-miR-3654 hsa-miR-378a-3p hsa-miR-4662a-3p hsa-miR-494-3p hsa-miR-520g-5p hsa-miR-550a-3p hsa-miR-579-3p hsa-miR-585-3p hsa-miR-642b-5p hsa-miR-6808-3p hsa-miR-6859-3p hsa-miR-7973
